Gene set: Corpus Callosum Agenesis
Species: Homo sapiens
Database: Harmonizome dataset DisGeNET Gene-Disease Associations
Link: https://www.disgenet.org/browser/0/1/0/C0796184
Set type: disease
Association: gene-disease associations curated from genetic association studies
Measurement: genetic association by data aggregation from genome-wide association and other genetic association studies

Genes (7):
- SATB2 (SATB homeobox 2)
- UBE3B (ubiquitin protein ligase E3B)
- IGBP1 (immunoglobulin binding protein 1)
- PGAP3 (post-GPI attachment to proteins phospholipase 3)
- DDX3X (DEAD-box helicase 3 X-linked)
- FRMD4A (FERM domain containing 4A)
- L1CAM (L1 cell adhesion molecule)
